# decreased enteric neural crest cell number

Organism: Mus musculus (genes given as human orthologs)
Source: Harmonizome dataset MPO Gene-Phenotype Associations
Set type: phenotype
Association: gene-phenotype associations from phenotyping studies of knockout mice
Measurement: association by various assays depending on phenotype

a reduction in the number of neural crest cells that arise predominantly from the vagal region of the neural tube (vagal neural crest), adjacent to somites 1-7 and migrate rostro-caudally along the gastrointestinal tract to form two ganglionated plexuses of neurons and glial cells that comprise the enteric nervous system (ENS); a smaller proportion of ENCCs come from the sacral neural crest, caudal to somite 28, and migrate caudo-rostrally to colonize the distal gut (Mammalian Phenotype Ontology, MP_0013002)

Genes (2):
- RET (ret proto-oncogene)
- PHOX2B (paired like homeobox 2B)

Link: http://www.informatics.jax.org/searches/Phat.cgi?id=MP:0013002
